Organism: Schizosaccharomyces pombe
Source: PomBase single-locus phenotype annotations

Genes whose perturbation gives this phenotype (2):
- trm6 (translation initiation factor eIF-3 gamma subunit Gcd10): trm6delta (deletion, Enzyme assay data) PMID:35901126
- pmt1 (DNA methyltransferase): pmt1-C81A (amino_acid_mutation, Not assayed or wild type, Substance quantification) PMID:23074192

Phenotype: abolished tRNA methyltransferase activity
A molecular function phenotype in which a tRNA methyltransferase activity is absent.
Identifier: FYPO:0001773
Synonyms: tRNA methyltransferase activity abolished
Parent terms: is a abolished catalytic activity; is a abnormal tRNA methyltransferase activity
